# resistance to hexavalent chromium

Organism: Schizosaccharomyces pombe
Source: PomBase single-locus phenotype annotations

An increased chemical resistance phenotype observed in the vegetative growth phase of the life cycle in which cells grow in the presence of a higher concentration of hexavalent chromium ions (Cr6+) than normal.

Genes whose perturbation gives this phenotype (1):
- sua1 (sulfate adenylyltransferase): sua1-SeR-2 (unknown, Not assayed or wild type, cell growth assay) PMID:12774177

Identifier: FYPO:0005186
Synonyms: resistance to chromium(6+); resistance to chromium(VI) cation; resistance to Cr(VI); resistance to Cr6+; resistance to hexavalent chromium during vegetative growth; resistance to hexavalent chromium ion
Parent terms: is a increased resistance to chemical during vegetative growth
